GO term: mitotic nuclear membrane reassembly
Species: Gallus gallus
Database: Gene Ontology annotations
Description: The mitotic cell cycle process involving ESCRTIII that results in reformation of the nuclear envelope after mitotic nuclear division. In organisms undergoing closed mitosis this involves resealing or 'repair' of the nuclear envelope in the nuclear bridge.
Identifier: GO:0007084
Parent terms: is a nuclear membrane reassembly; is a mitotic nuclear membrane organization
Aspect: biological process
Evidence codes: IBA biological aspect of ancestor; IEA electronic annotation

Genes annotated directly (2):
- BROX (BRO1 domain and CAAX motif containing): involved in, IEA
- ANKLE2 (ankyrin repeat and LEM domain containing 2): involved in, IBA; IEA
